# oxygen transporter activity

Organism: Homo sapiens
Source: Harmonizome dataset GO Molecular Function Annotations 2015
Set type: molecular function

Enables the directed movement of oxygen into, out of or within a cell, or between cells. (Gene Ontology, GO_0005344)

Genes (12):
CYGB, HBB, HBD, HBE1, HBG1, HBG2, HBM, HBQ1, HBZ, IPCEF1, MB, NGB

Link: http://amigo.geneontology.org/amigo/term/GO:0005344
